GO term: activin receptor antagonist activity
Species: Rattus norvegicus
Database: Gene Ontology annotations
Description: Interacting with an activin receptor complex to reduce the action of another ligand, the agonist. A receptor antagonist does not initiate signaling upon binding to a receptor, but instead blocks an agonist from binding to the receptor.
Identifier: GO:0038102
Parent terms: is a receptor antagonist activity
Aspect: molecular function
Evidence codes: IEA electronic annotation; ISO sequence orthology

Genes annotated directly (2):
- Fst (follistatin): enables, IEA; ISO
- Igsf1 (immunoglobulin superfamily, member 1): enables, ISO
